Organism: Homo sapiens
Source: Enrichr library BioPlex 2017
Set type: proteins that physically interact with the named protein or belong to its complex
Resource: http://bioplex.hms.harvard.edu/

Genes (15):
CNOT9, CNOT7, CNOT3, BTG3, CNOT6, CNOT6L, CNOT8, CNOT11, CNOT1, TOB2, CNOT10, FHL2, CNOT12, CNOT2, DISC1

Set: RIBC1
